Organism: Macaca mulatta
Source: Gene Ontology annotations
Aspect: biological process
Evidence codes: IBA biological aspect of ancestor; IEA electronic annotation

Genes annotated directly (3):
- TPH1 (tryptophan hydroxylase 1): involved in, IBA; IEA
- DDC (dopa decarboxylase): involved in, IBA
- TPH2 (tryptophan hydroxylase 2): involved in, IEA

GO term: serotonin biosynthetic process
The chemical reactions and pathways resulting in the formation of serotonin (5-hydroxytryptamine), a monoamine neurotransmitter occurring in the peripheral and central nervous systems, also having hormonal properties.
Identifier: GO:0042427
Synonyms: serotonin anabolism; serotonin biosynthesis; serotonin formation; serotonin synthesis
Parent terms: is a serotonin metabolic process; is a indole-containing compound biosynthetic process; is a phenol-containing compound biosynthetic process; is a primary amino compound biosynthetic process
